Hyperreflexia
Homo sapiens, Enrichr library DisGeNET

Set type: genes associated with a disease
Resource: https://www.disgenet.org

Genes (300):
AAAS ABAT ABCB7 ABCC8 ABHD12 ACOX1 ACSL4 ADGRG1 ALDH18A1 ALG2 ALG3 ALS2 AMPD2 AMT ANKLE2 ANO10 AP4B1 AP4E1 AP4M1 AP4S1 AP5Z1 ARSA ARX ASNS ASPM
ATL1 ATP13A2 ATP8A2 ATRX ATXN1 ATXN10 ATXN7 AUH BAZ1B BCS1L BSCL2 C19orf12 CA8 CACNA1A CASK CC2D2A CCDC88A CCDC88C CCT5 CDK5RAP2 CDK6 CEP135 CEP152 CEP63 CHMP1A
CHMP2B CHRNB2 CIT CLIP2 CLP1 COG4 COQ8A COQ9 COX10 COX15 CPAP CPT1C CREBBP CSF1R CTSF CYP27A1 CYP7B1 DARS1 DARS2 DDC DDHD1 DDHD2 DGUOK DLAT DNMT1
DPAGT1 DSTYK EIF2S3 ELN EP300 ERCC1 ERCC3 ERLIN2 EXOSC3 EYA1 FARS2 FBXO7 FOXRED1 FTL FUS GAD1 GAMT GAN GBA1 GCH1 GCSH GFM1 GJA1 GJC2 GLDC
GLRA1 GLRB GLRX5 GLUL GLYCTK GM2A GNAQ GPHN GPT2 GRM1 GTF2I GTF2IRD1 HEXB HPRT1 HRAS HSD17B10 HSPD1 HTRA1 HTT HYCC1 IFIH1 IGHMBP2 INPP5E JAM3 JPH3
KCNA1 KCNC3 KCNJ6 KDM5C KIDINS220 KIF14 KIF1A KIF1C KIF5A KNL1 KRAS L1CAM LIMK1 LINS1 LMNB1 MAN2B1 MARS2 MAT1A MATR3 MCCC1 MCCC2 MCOLN1 MCPH1 MECP2 MFF
MFSD2A MLXIPL NAGA NALCN NDE1 NDUFA1 NDUFA10 NDUFA11 NDUFA12 NDUFA2 NDUFA9 NDUFAF1 NDUFAF2 NDUFAF3 NDUFAF4 NDUFAF5 NDUFAF6 NDUFB3 NDUFB9 NDUFS1 NDUFS2 NDUFS3 NDUFS4 NDUFS6 NDUFS7
NDUFS8 NDUFV1 NDUFV2 NEU1 NOP56 NRAS NSD1 NSUN2 NT5C2 NUBPL OCLN OPA1 OPA3 PAH PAX1 PCLO PDGFB PDGFRB PDYN PEX1 PEX10 PEX11B PEX12 PEX13 PEX14
PEX16 PEX19 PEX2 PEX26 PEX3 PEX5 PEX6 PHC1 PIGA PIGN PINK1 PLA2G6 PLCB1 PLP1 PMP22 PMPCA PNPLA6 POLR3A POLR3B PPP2R2B PQBP1 PRDM8 PRKCG PRKN PRKRA
PRNP PSAP PTS PYCR2 RAB3GAP1 RARS1 RARS2 REEP2 RFC2 RFT1 RNASEH2C RPGRIP1L RTN2 RUBCN SACS SAMD9L SASS6 SDHA SDHAF1 SDHD SETX SIGMAR1 SIK1 SLC16A2 SLC1A4
SLC20A2 SLC25A12 SLC25A22 SLC2A1 SLC6A19 SLC6A5 SOD1 SPART SPAST SPG11 SPG21 SPG7 SPR SPTAN1 SPTBN2 SQSTM1 STIL SURF1 TAF13 TAF2 TBK1 TBL1XR1 TBL2 TCTN2 TFG
TGM6 TIMM8A TIMMDC1 TMEM126B TMEM67 TOE1 TPP1 TRMT5 TTBK2 TTPA TUBB2B UBE3A UQCRQ VAC14 VAMP1 VLDLR VRK1 VWA3B WASHC5 WDR62 WDR73 WDR81 WWOX ZNF592 ZNHIT3
